congenital myopathy 23
Homo sapiens, GenCC gene-disease validity submissions

Identifier: MONDO:0012240

Genes (1):
- TPM2 (tropomyosin 2): strong (autosomal dominant, Labcorp Genetics (formerly Invitae)) PMID:17194691 PMID:19155175; strong (autosomal dominant, PanelApp Australia) PMID:24692096 PMID:27726070
